# apoplexy; myocardial ischemia; stroke

Organism: Homo sapiens
Source: Harmonizome dataset GAD Gene-Disease Associations
Set type: disease
Association: gene-disease associations curated from genetic association studies
Measurement: genetic association by data aggregation from genome-wide association and other genetic association studies

disease cluster belonging to disease group cardiovascular (Genetic Association Database)

Genes (18):
ACE, AGT, AGTR1, APOE, F13A1, F2, F5, F7, GP1BA, HRES1, IL6, ITGB3, LDLR, MTHFR, NOS3, PDE4D, SERPINE1, TNF
